PD229933
Homo sapiens, Probes & Drugs

Targets (4):
- KMT2A (lysine methyltransferase 2A): biochemical pActivity 4.45
- AMPC: biochemical pActivity 4.05
- LMNA (lamin A/C): biochemical pActivity 5.4
- POLB (DNA polymerase beta): biochemical pActivity 4.05
